ZHX1 (zinc fingers and homeoboxes 1)
Homo sapiens, ChEA3, ARCHS4 co-expression library

Content: the 300 genes whose expression follows the factor's most closely across public RNA-seq samples

Co-expressed genes (300):
VN1R67P, RPL23AP71, DBIP2, KCNG4, SLC25A51, HIVEP1, CNN2, ATAD2, ZNF716, FAF1, KIF5B, CPN2, ZNF638, CLTC, PFN1, EDA, AKAP11, ROCK2, IGHV1-68, ARHGEF12, ABCA6, NR1D2, CYBA, CPE, THRB,
MICALL2, RBM44, SHKBP1, UBR3, AP5S1, ZMYND11, VRTN, FAM91A1, PANK3, CANX, CTCFL, CYP2S1, LIMD2, NAA25, TRIM71, ZNF664, CRIPTO, IBTK, BPNT2, GPR65, STXBP5, ZFP42, CAMSAP2, GIPR, IZUMO1,
SETD7, SLK, ARHGAP5, TOMM70, SNRPB, LYPLA2, HLTF, GPSM3, NCKAP1, ZBTB35, SSX2IP, LIN28A, CORO1A, TTC3, CSDE1, PPP1CA, ZYX, L1TD1, TMEM65, SLC25A46, LMBRD2, SCARB2, LSP1, ICAM3, PREPL,
GOLGA4, ABHD12B, ARHGAP21, CLCN3, PTPN11, HHLA1, MBNL2, APC, PJA2, PSMB10, PDS5A, TCIRG1, ATP9A, KIDINS220, RAC2, RMDN2, ARRB2, RHOG, ZFP91, USP44, RPS15, ARHGEF1, SPIRE1, DST, PPP4C,
FMNL1, UHMK1, IFITM2, OAZ1, CD37, HCLS1, RB1CC1, SIPA1, SHISA5, EFHD2, BCAP29, ADAM8, BMPR2, LAMTOR4, SHTN1, MED13, SCG3, HLA-A, ERMP1, SLC30A8, RALGAPA1, GMIP, RPL18, ARFGEF3, PAM,
C13orf42, ZNF148, FZD7, FER, MTDH, VASP, SLC7A2, EPS15, WAS, CPNE3, FAU, ZBTB41, ACTB, EFR3A, HSPA4L, GCG, BAX, KCTD3, ARID3B, RPL18A, MAN1A2, CNTN1, KTN1, LAPTM5, SCG5,
PDLIM7, PER3, CLOCK, NOL4, KCNMA1, EEA1, NOSIP, ADRM1, PHC1, FGD3, AFF4, MOB3A, PDE8B, RIN3, TNFRSF14, TRIM37, ARPC1B, RAD21, SH3BP1, DNMT3B, CSK, URI1, NRCAM, ECPAS, GUF1,
ACAP1, ANK2, SLC7A3, ABTB1, AKNA, RPL39L, R3HDM4, CFL1, TWF1, ADGRE5, RTN4, RNF167, TERF1, HSFY4P, GNAI2, PPP1R18, FAM20B, ST8SIA3, ARHGAP45, CLDN6, FLOT2, CCDC88B, BRWD1, CAPZB, DERL1,
STXBP5L, ZKSCAN1, FGR, HLA-B, MYO1F, SPI1, ZSCAN10, ARHGAP27, HLA-E, AGTRAP, HCK, MAD2L2, BANF1, RASGRP2, NDFIP1, ZYG11B, PTPN6, CERS6, TUSC3, GRAMD1A, CNMD, REV3L, CD53, EIF3G, DIP2C,
NFAM1, CDC42BPA, NCF4, ZNF704, SASH3, FRAT2, SPAG9, UBR5, ARHGAP4, SCLT1, CLASP2, COTL1, DEF6, PCM1, PPM1L, CYTH4, KLHDC10, ARHGAP35, DOP1A, MOK, NCF1C, ZHX3, RNF44, RBPMS2, NEUROD1,
KIF21A, IL4R, RFX6, PAK3, GLS, PAPOLA, ARHGAP30, ARFGEF2, HACD2, UBE3A, USP47, KLF2, LRRC25, TWF2, SECISBP2L, ARPP19, SERINC1, NR6A1, COPE, MSRB1, NF1, GSTP1, CCDC47, CUL5, TALDO1,
DLG1, TRIP11, PKDREJ, RAD23B, CNPY3, GTF2I, PHTF2, TYROBP, TMOD2, NOP10, EDEM3, TAOK1, OPA1, ITGB2, SCG2, ARAP1, AURKAIP1, SBNO2, RNF166, LMAN2, DMXL1, DPEP2, UQCRC1, ERBIN, BTBD1
